Organism: Mus musculus
Source: MouseCyc, ConsensusPathDB

Genes (8):
Hmgcs2, Hmgcl, Acat1, Hmgcll1, Hmgcs1, Acat2, Bdh2, Bdh1

Pathway: ketogenesis
